NUAK1 (NUAK family kinase 1)
Homo sapiens, KEA3, STRING.bind library

Content: physical partners from STRING

Interacting proteins (5):
- PLK1 (polo like kinase 1)
- STK11 (serine/threonine kinase 11)
- CDKN1A (cyclin dependent kinase inhibitor 1A)
- TP53 (tumor protein p53)
- USP9X (ubiquitin specific peptidase 9 X-linked)
